Organism: Mus musculus
Source: miEAA, GO Annotations indirect mature

microRNAs (13):
mmu-miR-129-5p, mmu-miR-146a-5p, mmu-miR-19b-3p, mmu-miR-21a-5p, mmu-miR-297a-5p, mmu-miR-3108-5p, mmu-miR-471-3p, mmu-miR-488-3p, mmu-miR-541-5p, mmu-miR-547-3p, mmu-miR-743a-3p, mmu-miR-743b-3p, mmu-miR-9-5p

microRNA set: CCR4-NOT complex binding (GO:1905762)
